Organism: Homo sapiens
Source: Enrichr library DisGeNET
Set type: genes associated with a disease
Resource: https://www.disgenet.org

Genes (15):
DIO1 FAM227B FGF7 GLIS3 INSR LHX3 LINC00609 LPCAT2 NFIA NRG1 PDE10A PDE8B PRDM11 PTCSC2 STARD9

Gene set: Thyroxine measurement
